GOMF_SPHINGOLIPID_TRANSFER_ACTIVITY
Mus musculus, MSigDB 2026.2.Mm, GO molecular function

sphingolipid transfer activity

Exact source: GO:0120016

Members (13):
- Cert1 (ceramide transporter 1)
- Cptp (ceramide-1-phosphate transfer protein)
- Gltp (glycolipid transfer protein)
- Gltpd2 (glycolipid transfer protein domain containing 2)
- Mttp (microsomal triglyceride transfer protein)
- Pheta1 (PH domain containing endocytic trafficking adaptor 1)
- Pheta2 (PH domain containing endocytic trafficking adaptor 2)
- Pitpnb (phosphatidylinositol transfer protein, beta)
- Plekha3 (pleckstrin homology domain containing A3)
- Plekha8 (pleckstrin homology domain containing A8)
- Plekhj1 (pleckstrin homology domain containing J1)
- Pltp (phospholipid transfer protein)
- Tmem63b (transmembrane protein 63b)
